# RP1-199J3.3

Organism: Homo sapiens
Source: miEAA, NPInter mature

microRNAs (1):
- hsa-miR-106a-3p
